Gene set: hexyl cinnamic aldehyde
Species: Homo sapiens
Database: Harmonizome dataset CTD Gene-Chemical Interactions
Link: http://ctdbase.org/detail.go?type=chem&acc=C080043
Set type: chemical
Association: gene-chemical associations by manual literature curation
Measurement: association by literature curation

Genes (7):
CCL2, CCL4, CXCL2, IFNG, IL1A, IL2, IL6
